Compound: BIPHENYL-4-AMINE
Species: Homo sapiens
Database: Probes & Drugs

Targets (5):
- CYP3A4 (cytochrome P450 family 3 subfamily A member 4): biochemical pActivity 4.9
- HSD17B10 (hydroxysteroid 17-beta dehydrogenase 10): biochemical pActivity 4.4
- LEF: biochemical pActivity 4.5
- REP: biochemical pActivity 5.69
- TAAR1 (trace amine associated receptor 1): cellular pActivity 6.47
